Bilateral ulnar hypoplasia
Homo sapiens, Human Phenotype Ontology gene annotations

Underdevelopment of the ulna on both sides.

Identifier: HP:0005648
Parent terms: is a Hypoplasia of the ulna

Genes with this phenotype in their diseases (1):
- ROR2 (ROR family WNT receptor 2): autosomal recessive Robinow syndrome (OMIM:268310, 1/2)
